# TG(18:0/22:5(7Z,10Z,13Z,16Z,19Z)/22:4(7Z,10Z,13Z,16Z))

Organism: Homo sapiens
Source: Harmonizome dataset HMDB Metabolites of Enzymes
Set type: metabolite
Association: protein-metabolite associations by manual literature curation
Measurement: association by literature curation

Genes (34):
PNLIP APOA1 APOA5 LIPF CEL MOGAT1 CES1 APOE SLC27A1 APOA4 MGLL MTTP APOB P4HB LPL CPT1A CPT1B LIPG DGAT2 PNLIPRP2 CPT2 PNPLA4 CETP APOC3 LIPA
MOGAT3 CD36 LIPC PNPLA3 LIPE DGAT1 MOGAT2 PNLIPRP1 PLB1

Link: http://www.hmdb.ca/metabolites/HMDB45415
